Organism: Homo sapiens
Source: Enrichr library ClinVar 2025
Set type: genes associated with a disease
Resource: https://www.ncbi.nlm.nih.gov/clinvar/

Genes (9):
KIAA0753, DDX59, IFT57, INTU, CPLANE1, C2CD3, TBC1D32, OFD1, TMEM107

Set: OROFACIODIGITAL SYNDROME
